Organism: Gallus gallus
Source: Gene Ontology annotations
Aspect: biological process
Evidence codes: IEA electronic annotation; ISS sequence or structural similarity

Genes annotated directly (1):
- ANXA1 (annexin A1): involved in, IEA; ISS

Further genes annotated to more specific terms (28):
- STAT3 (signal transducer and activator of transcription 3)
- ZC3H12A (zinc finger CCCH-type containing 12A)
- SERPINB1 (serpin family B member 1)
- CPTP (ceramide-1-phosphate transfer protein)
- TNFAIP3 (TNF alpha induced protein 3)
- PCASP1 (paracaspase 1)
- C1orf106 (C1orf106 homolog)
- CASP8 (caspase 8)
- JAK2 (Janus kinase 2)
- GHRL (ghrelin/obestatin prepropeptide)
- PANX1 (pannexin 1)
- TMED10 (transmembrane p24 trafficking protein 10)
- IGF1 (insulin like growth factor 1)
- APOA1 (apolipoprotein AI)
- ISL1 (ISL LIM homeobox 1)
- GHSR (growth hormone secretagogue receptor)
- MYD88 (MYD88 innate immune signal transduction adaptor)
- CD36 (CD36 molecule)
- TLR4 (toll like receptor 4)
- GAS6 (growth arrest specific 6)
- FOXP1 (forkhead box P1)
- FFAR4 (free fatty acid receptor 4)
- ARG2 (arginase 2)
- PANX2 (pannexin 2)
- PANX3 (pannexin 3)
- P2RX7 (purinergic receptor P2X 7)
- HSPB1 (heat shock protein family B (small) member 1)
- APP (amyloid beta precursor protein)

GO term: regulation of interleukin-1 production
Any process that modulates the frequency, rate, or extent of interleukin-1 production.
Identifier: GO:0032652
Synonyms: regulation of IL-1 production
Parent terms: is a regulation of cytokine production
Regulates: regulates interleukin-1 production
Child terms with annotated genes: regulation of interleukin-1 alpha production (1); regulation of interleukin-1 beta production (24); negative regulation of interleukin-1 production (10); positive regulation of interleukin-1 production (16)
